Organism: Mus musculus
Source: Gene Ontology annotations
Aspect: biological process
Evidence codes: IEA electronic annotation; ISO sequence orthology

Genes annotated directly (2):
- Elovl4 (ELOVL fatty acid elongase 4): involved in, ISO; IEA
- Syne1 (spectrin repeat containing, nuclear envelope 1): involved in, ISO

GO term: negative regulation of mini excitatory postsynaptic potential
Any process that decreases the frequency, rate or extent of mini excitatory postsynaptic potential. Mini excitatory postsynaptic potential is a process that leads to a temporary increase in postsynaptic potential due to the flow of positively charged ions into the postsynaptic cell, induced by the spontaneous release of a single vesicle of an excitatory neurotransmitter into the synapse.
Identifier: GO:0061886
Parent terms: is a regulation of mini excitatory postsynaptic potential; is a negative regulation of excitatory postsynaptic potential
Regulates: negatively regulates mini excitatory postsynaptic potential
